Organism: Mus musculus
Source: miEAA, miRTarBase mature

microRNAs (1):
mmu-miR-24-3p

microRNA set: Atcay
